# anatomical structure formation involved in morphogenesis

Organism: Homo sapiens
Source: miEAA, miRPathDB GO Biological process mature

microRNAs (85):
- hsa-miR-1-3p
- hsa-miR-101-3p
- hsa-miR-106a-5p
- hsa-miR-107
- hsa-miR-1181
- hsa-miR-124-3p
- hsa-miR-125a-5p
- hsa-miR-125b-5p
- hsa-miR-126-3p
- hsa-miR-127-3p
- hsa-miR-128-1-5p
- hsa-miR-128-3p
- hsa-miR-130a-3p
- hsa-miR-133a-3p
- hsa-miR-133b
- hsa-miR-135b-5p
- hsa-miR-138-5p
- hsa-miR-140-5p
- hsa-miR-143-3p
- hsa-miR-144-3p
- hsa-miR-145-5p
- hsa-miR-146a-5p
- hsa-miR-1471
- hsa-miR-148a-3p
- hsa-miR-148b-3p
- hsa-miR-152-3p
- hsa-miR-153-3p
- hsa-miR-155-5p
- hsa-miR-181a-5p
- hsa-miR-182-5p
- hsa-miR-184
- hsa-miR-18a-5p
- hsa-miR-196b-5p
- hsa-miR-199a-3p
- hsa-miR-199a-5p
- hsa-miR-199b-5p
- hsa-miR-19a-3p
- hsa-miR-19b-3p
- hsa-miR-200a-3p
- hsa-miR-200b-3p
- hsa-miR-200c-3p
- hsa-miR-203a-3p
- hsa-miR-203a-5p
- hsa-miR-204-5p
- hsa-miR-206
- hsa-miR-21-5p
- hsa-miR-210-3p
- hsa-miR-214-3p
- hsa-miR-218-5p
- hsa-miR-22-3p
- hsa-miR-221-3p
- hsa-miR-223-3p
- hsa-miR-26a-5p
- hsa-miR-296-5p
- hsa-miR-29a-3p
- hsa-miR-29b-1-5p
- hsa-miR-29b-3p
- hsa-miR-29c-3p
- hsa-miR-300
- hsa-miR-30a-3p
- hsa-miR-30a-5p
- hsa-miR-30b-5p
- hsa-miR-30c-5p
- hsa-miR-30d-5p
- hsa-miR-30e-5p
- hsa-miR-31-3p
- hsa-miR-31-5p
- hsa-miR-326
- hsa-miR-335-5p
- hsa-miR-34a-5p
- hsa-miR-422a
- hsa-miR-429
- hsa-miR-448
- hsa-miR-451a
- hsa-miR-4667-5p
- hsa-miR-4700-5p
- hsa-miR-491-5p
- hsa-miR-495-3p
- hsa-miR-5003-5p
- hsa-miR-6761-3p
- hsa-miR-762
- hsa-miR-8089
- hsa-miR-9-5p
- hsa-miR-92a-1-5p
- hsa-miR-96-5p
